# intracellular signal transduction (GO:0035556) (part 2 of 2)

Organism: Homo sapiens
Source: miEAA, GO Annotations indirect mature

microRNAs, continued:
hsa-miR-4725-3p, hsa-miR-4725-5p, hsa-miR-4726-3p, hsa-miR-4726-5p, hsa-miR-4727-3p, hsa-miR-4727-5p, hsa-miR-4728-3p, hsa-miR-4728-5p, hsa-miR-4729, hsa-miR-4731-3p, hsa-miR-4731-5p, hsa-miR-4732-3p, hsa-miR-4733-3p, hsa-miR-4733-5p, hsa-miR-4734, hsa-miR-4735-3p, hsa-miR-4735-5p, hsa-miR-4736, hsa-miR-4738-3p, hsa-miR-4738-5p, hsa-miR-4739, hsa-miR-4740-3p, hsa-miR-4740-5p, hsa-miR-4741, hsa-miR-4742-3p,
hsa-miR-4742-5p, hsa-miR-4743-3p, hsa-miR-4744, hsa-miR-4745-3p, hsa-miR-4745-5p, hsa-miR-4746-5p, hsa-miR-4747-3p, hsa-miR-4747-5p, hsa-miR-4748, hsa-miR-4749-5p, hsa-miR-4750-3p, hsa-miR-4751, hsa-miR-4752, hsa-miR-4753-3p, hsa-miR-4753-5p, hsa-miR-4754, hsa-miR-4755-3p, hsa-miR-4755-5p, hsa-miR-4756-3p, hsa-miR-4756-5p, hsa-miR-4757-3p, hsa-miR-4757-5p, hsa-miR-4758-3p, hsa-miR-4760-3p, hsa-miR-4760-5p,
hsa-miR-4761-3p, hsa-miR-4761-5p, hsa-miR-4762-3p, hsa-miR-4762-5p, hsa-miR-4763-3p, hsa-miR-4764-3p, hsa-miR-4764-5p, hsa-miR-4766-5p, hsa-miR-4767, hsa-miR-4768-3p, hsa-miR-4768-5p, hsa-miR-4769-3p, hsa-miR-4769-5p, hsa-miR-4770, hsa-miR-4771, hsa-miR-4772-3p, hsa-miR-4772-5p, hsa-miR-4773, hsa-miR-4774-3p, hsa-miR-4774-5p, hsa-miR-4775, hsa-miR-4776-3p, hsa-miR-4778-3p, hsa-miR-4778-5p, hsa-miR-4779,
hsa-miR-4780, hsa-miR-4781-3p, hsa-miR-4782-3p, hsa-miR-4782-5p, hsa-miR-4783-5p, hsa-miR-4784, hsa-miR-4786-3p, hsa-miR-4786-5p, hsa-miR-4789-3p, hsa-miR-4789-5p, hsa-miR-4790-3p, hsa-miR-4790-5p, hsa-miR-4793-3p, hsa-miR-4793-5p, hsa-miR-4794, hsa-miR-4795-3p, hsa-miR-4795-5p, hsa-miR-4796-3p, hsa-miR-4796-5p, hsa-miR-4797-3p, hsa-miR-4797-5p, hsa-miR-4798-3p, hsa-miR-4799-3p, hsa-miR-4799-5p, hsa-miR-4801,
hsa-miR-4802-3p, hsa-miR-4803, hsa-miR-4804-3p, hsa-miR-483-3p, hsa-miR-483-5p, hsa-miR-484, hsa-miR-485-3p, hsa-miR-485-5p, hsa-miR-486-3p, hsa-miR-486-5p, hsa-miR-487a-3p, hsa-miR-488-3p, hsa-miR-488-5p, hsa-miR-490-3p, hsa-miR-490-5p, hsa-miR-491-5p, hsa-miR-493-3p, hsa-miR-493-5p, hsa-miR-494-3p, hsa-miR-495-3p, hsa-miR-495-5p, hsa-miR-496, hsa-miR-497-5p, hsa-miR-498-5p, hsa-miR-4999-3p,
hsa-miR-4999-5p, hsa-miR-499a-3p, hsa-miR-499a-5p, hsa-miR-499b-3p, hsa-miR-499b-5p, hsa-miR-5000-3p, hsa-miR-5000-5p, hsa-miR-5001-3p, hsa-miR-5001-5p, hsa-miR-5002-3p, hsa-miR-5002-5p, hsa-miR-5003-3p, hsa-miR-5003-5p, hsa-miR-5006-3p, hsa-miR-5006-5p, hsa-miR-5007-3p, hsa-miR-5007-5p, hsa-miR-5008-3p, hsa-miR-5008-5p, hsa-miR-500a-3p, hsa-miR-500a-5p, hsa-miR-500b-3p, hsa-miR-501-5p, hsa-miR-5010-3p, hsa-miR-5010-5p,
hsa-miR-5011-5p, hsa-miR-503-3p, hsa-miR-503-5p, hsa-miR-504-3p, hsa-miR-504-5p, hsa-miR-5047, hsa-miR-505-3p, hsa-miR-505-5p, hsa-miR-506-3p, hsa-miR-506-5p, hsa-miR-507, hsa-miR-508-3p, hsa-miR-508-5p, hsa-miR-5087, hsa-miR-5088-3p, hsa-miR-5088-5p, hsa-miR-5089-3p, hsa-miR-5089-5p, hsa-miR-509-3-5p, hsa-miR-509-5p, hsa-miR-5090, hsa-miR-5093, hsa-miR-5094, hsa-miR-510-3p, hsa-miR-510-5p,
hsa-miR-511-3p, hsa-miR-511-5p, hsa-miR-512-3p, hsa-miR-512-5p, hsa-miR-513a-3p, hsa-miR-513a-5p, hsa-miR-513b-3p, hsa-miR-513b-5p, hsa-miR-513c-3p, hsa-miR-515-3p, hsa-miR-515-5p, hsa-miR-516a-3p, hsa-miR-516b-3p, hsa-miR-516b-5p, hsa-miR-517-5p, hsa-miR-5186, hsa-miR-5187-3p, hsa-miR-5187-5p, hsa-miR-5189-5p, hsa-miR-518a-3p, hsa-miR-518a-5p, hsa-miR-518b, hsa-miR-518c-3p, hsa-miR-518c-5p, hsa-miR-518d-3p,
hsa-miR-518f-3p, hsa-miR-5190, hsa-miR-5191, hsa-miR-5192, hsa-miR-5193, hsa-miR-5194, hsa-miR-5196-3p, hsa-miR-5196-5p, hsa-miR-5197-3p, hsa-miR-519a-3p, hsa-miR-519b-3p, hsa-miR-519c-3p, hsa-miR-519d-3p, hsa-miR-519d-5p, hsa-miR-519e-3p, hsa-miR-519e-5p, hsa-miR-520a-3p, hsa-miR-520a-5p, hsa-miR-520b-3p, hsa-miR-520c-3p, hsa-miR-520d-3p, hsa-miR-520d-5p, hsa-miR-520e-3p, hsa-miR-520f-3p, hsa-miR-520f-5p,
hsa-miR-520g-3p, hsa-miR-520h, hsa-miR-524-5p, hsa-miR-525-5p, hsa-miR-526b-3p, hsa-miR-526b-5p, hsa-miR-527, hsa-miR-532-3p, hsa-miR-532-5p, hsa-miR-539-3p, hsa-miR-539-5p, hsa-miR-541-3p, hsa-miR-541-5p, hsa-miR-542-3p, hsa-miR-542-5p, hsa-miR-543, hsa-miR-544a, hsa-miR-544b, hsa-miR-545-3p, hsa-miR-545-5p, hsa-miR-548a-3p, hsa-miR-548a-5p, hsa-miR-548aa, hsa-miR-548ab, hsa-miR-548ac,
hsa-miR-548ad-5p, hsa-miR-548ae-3p, hsa-miR-548ae-5p, hsa-miR-548ag, hsa-miR-548ah-3p, hsa-miR-548ah-5p, hsa-miR-548ai, hsa-miR-548aj-3p, hsa-miR-548aj-5p, hsa-miR-548ak, hsa-miR-548am-3p, hsa-miR-548am-5p, hsa-miR-548an, hsa-miR-548ao-5p, hsa-miR-548ap-3p, hsa-miR-548ap-5p, hsa-miR-548aq-3p, hsa-miR-548aq-5p, hsa-miR-548ar-3p, hsa-miR-548ar-5p, hsa-miR-548as-3p, hsa-miR-548as-5p, hsa-miR-548at-5p, hsa-miR-548au-3p, hsa-miR-548au-5p,
hsa-miR-548av-3p, hsa-miR-548av-5p, hsa-miR-548aw, hsa-miR-548ax, hsa-miR-548ay-5p, hsa-miR-548az-3p, hsa-miR-548az-5p, hsa-miR-548b-3p, hsa-miR-548b-5p, hsa-miR-548ba, hsa-miR-548bb-3p, hsa-miR-548bb-5p, hsa-miR-548c-3p, hsa-miR-548c-5p, hsa-miR-548d-3p, hsa-miR-548d-5p, hsa-miR-548e-3p, hsa-miR-548e-5p, hsa-miR-548f-3p, hsa-miR-548f-5p, hsa-miR-548g-3p, hsa-miR-548g-5p, hsa-miR-548h-3p, hsa-miR-548h-5p, hsa-miR-548i,
hsa-miR-548j-3p, hsa-miR-548j-5p, hsa-miR-548k, hsa-miR-548l, hsa-miR-548m, hsa-miR-548n, hsa-miR-548o-3p, hsa-miR-548o-5p, hsa-miR-548p, hsa-miR-548s, hsa-miR-548t-3p, hsa-miR-548t-5p, hsa-miR-548u, hsa-miR-548w, hsa-miR-548x-3p, hsa-miR-548x-5p, hsa-miR-548y, hsa-miR-548z, hsa-miR-549a-3p, hsa-miR-550a-3p, hsa-miR-550a-5p, hsa-miR-550b-2-5p, hsa-miR-551b-5p, hsa-miR-552-3p, hsa-miR-552-5p,
hsa-miR-555, hsa-miR-556-3p, hsa-miR-556-5p, hsa-miR-557, hsa-miR-5571-5p, hsa-miR-5572, hsa-miR-558, hsa-miR-5580-3p, hsa-miR-5581-3p, hsa-miR-5581-5p, hsa-miR-5582-3p, hsa-miR-5582-5p, hsa-miR-5583-3p, hsa-miR-5584-3p, hsa-miR-5584-5p, hsa-miR-5585-3p, hsa-miR-5585-5p, hsa-miR-5586-3p, hsa-miR-5587-5p, hsa-miR-5588-3p, hsa-miR-5588-5p, hsa-miR-5589-3p, hsa-miR-5589-5p, hsa-miR-559, hsa-miR-5590-3p,
hsa-miR-5590-5p, hsa-miR-5591-5p, hsa-miR-561-3p, hsa-miR-562, hsa-miR-563, hsa-miR-564, hsa-miR-567, hsa-miR-568, hsa-miR-5680, hsa-miR-5681a, hsa-miR-5681b, hsa-miR-5682, hsa-miR-5683, hsa-miR-5685, hsa-miR-5687, hsa-miR-5688, hsa-miR-569, hsa-miR-5690, hsa-miR-5691, hsa-miR-5692a, hsa-miR-5692b, hsa-miR-5692c, hsa-miR-5693, hsa-miR-5694, hsa-miR-5695,
hsa-miR-5696, hsa-miR-5697, hsa-miR-5698, hsa-miR-5699-3p, hsa-miR-5699-5p, hsa-miR-570-3p, hsa-miR-570-5p, hsa-miR-5700, hsa-miR-5701, hsa-miR-5702, hsa-miR-5703, hsa-miR-5706, hsa-miR-571, hsa-miR-572, hsa-miR-573, hsa-miR-574-3p, hsa-miR-574-5p, hsa-miR-575, hsa-miR-576-3p, hsa-miR-576-5p, hsa-miR-577, hsa-miR-578, hsa-miR-5787, hsa-miR-579-3p, hsa-miR-580-3p,
hsa-miR-580-5p, hsa-miR-582-3p, hsa-miR-582-5p, hsa-miR-583, hsa-miR-584-3p, hsa-miR-584-5p, hsa-miR-585-3p, hsa-miR-585-5p, hsa-miR-586, hsa-miR-587, hsa-miR-588, hsa-miR-589-5p, hsa-miR-590-3p, hsa-miR-591, hsa-miR-592, hsa-miR-593-3p, hsa-miR-593-5p, hsa-miR-595, hsa-miR-596, hsa-miR-597-3p, hsa-miR-597-5p, hsa-miR-603, hsa-miR-605-3p, hsa-miR-605-5p, hsa-miR-606,
hsa-miR-607, hsa-miR-6070, hsa-miR-6071, hsa-miR-6072, hsa-miR-6073, hsa-miR-6074, hsa-miR-6076, hsa-miR-6077, hsa-miR-6078, hsa-miR-6079, hsa-miR-608, hsa-miR-6081, hsa-miR-6083, hsa-miR-6085, hsa-miR-6086, hsa-miR-6088, hsa-miR-6089, hsa-miR-6090, hsa-miR-612, hsa-miR-6124, hsa-miR-6126, hsa-miR-6127, hsa-miR-6128, hsa-miR-6129, hsa-miR-6130,
hsa-miR-6131, hsa-miR-6132, hsa-miR-6133, hsa-miR-6134, hsa-miR-615-3p, hsa-miR-616-3p, hsa-miR-616-5p, hsa-miR-6165, hsa-miR-617, hsa-miR-618, hsa-miR-619-3p, hsa-miR-619-5p, hsa-miR-620, hsa-miR-622, hsa-miR-623, hsa-miR-624-3p, hsa-miR-625-3p, hsa-miR-625-5p, hsa-miR-627-3p, hsa-miR-627-5p, hsa-miR-628-5p, hsa-miR-629-3p, hsa-miR-629-5p, hsa-miR-630, hsa-miR-631,
hsa-miR-632, hsa-miR-633, hsa-miR-634, hsa-miR-635, hsa-miR-636, hsa-miR-637, hsa-miR-639, hsa-miR-640, hsa-miR-641, hsa-miR-642a-3p, hsa-miR-642a-5p, hsa-miR-642b-3p, hsa-miR-642b-5p, hsa-miR-643, hsa-miR-645, hsa-miR-646, hsa-miR-647, hsa-miR-648, hsa-miR-6499-3p, hsa-miR-650, hsa-miR-6500-3p, hsa-miR-6500-5p, hsa-miR-6501-3p, hsa-miR-6501-5p, hsa-miR-6502-3p,
hsa-miR-6502-5p, hsa-miR-6503-3p, hsa-miR-6503-5p, hsa-miR-6504-3p, hsa-miR-6505-3p, hsa-miR-6505-5p, hsa-miR-6506-5p, hsa-miR-6507-5p, hsa-miR-6508-5p, hsa-miR-6509-3p, hsa-miR-6509-5p, hsa-miR-651-3p, hsa-miR-651-5p, hsa-miR-6510-3p, hsa-miR-6511a-3p, hsa-miR-6511a-5p, hsa-miR-6511b-3p, hsa-miR-6511b-5p, hsa-miR-6512-3p, hsa-miR-6512-5p, hsa-miR-6513-3p, hsa-miR-6513-5p, hsa-miR-6514-3p, hsa-miR-6514-5p, hsa-miR-6515-3p,
hsa-miR-6515-5p, hsa-miR-6516-3p, hsa-miR-6516-5p, hsa-miR-652-3p, hsa-miR-653-3p, hsa-miR-653-5p, hsa-miR-654-3p, hsa-miR-655-3p, hsa-miR-655-5p, hsa-miR-656-3p, hsa-miR-656-5p, hsa-miR-658, hsa-miR-659-3p, hsa-miR-660-3p, hsa-miR-660-5p, hsa-miR-661, hsa-miR-663a, hsa-miR-664a-3p, hsa-miR-664a-5p, hsa-miR-664b-3p, hsa-miR-665, hsa-miR-668-3p, hsa-miR-670-3p, hsa-miR-670-5p, hsa-miR-6715a-3p,
hsa-miR-6715b-3p, hsa-miR-6716-5p, hsa-miR-6717-5p, hsa-miR-6718-5p, hsa-miR-6720-3p, hsa-miR-6720-5p, hsa-miR-6721-5p, hsa-miR-6722-3p, hsa-miR-6722-5p, hsa-miR-6726-3p, hsa-miR-6726-5p, hsa-miR-6727-3p, hsa-miR-6727-5p, hsa-miR-6728-3p, hsa-miR-6728-5p, hsa-miR-6729-3p, hsa-miR-6730-3p, hsa-miR-6730-5p, hsa-miR-6731-3p, hsa-miR-6731-5p, hsa-miR-6732-3p, hsa-miR-6732-5p, hsa-miR-6733-3p, hsa-miR-6733-5p, hsa-miR-6734-3p,
hsa-miR-6734-5p, hsa-miR-6735-5p, hsa-miR-6736-3p, hsa-miR-6736-5p, hsa-miR-6737-3p, hsa-miR-6737-5p, hsa-miR-6738-3p, hsa-miR-6738-5p, hsa-miR-6739-3p, hsa-miR-6739-5p, hsa-miR-6740-3p, hsa-miR-6741-3p, hsa-miR-6742-3p, hsa-miR-6742-5p, hsa-miR-6743-5p, hsa-miR-6744-3p, hsa-miR-6744-5p, hsa-miR-6745, hsa-miR-6746-5p, hsa-miR-6747-3p, hsa-miR-6747-5p, hsa-miR-6748-3p, hsa-miR-6749-3p, hsa-miR-675-3p, hsa-miR-6750-3p,
hsa-miR-6750-5p, hsa-miR-6752-3p, hsa-miR-6752-5p, hsa-miR-6753-3p, hsa-miR-6753-5p, hsa-miR-6754-3p, hsa-miR-6754-5p, hsa-miR-6755-3p, hsa-miR-6756-3p, hsa-miR-6756-5p, hsa-miR-6757-3p, hsa-miR-6757-5p, hsa-miR-6758-3p, hsa-miR-6758-5p, hsa-miR-6759-3p, hsa-miR-676-5p, hsa-miR-6760-3p, hsa-miR-6760-5p, hsa-miR-6761-5p, hsa-miR-6762-3p, hsa-miR-6762-5p, hsa-miR-6763-5p, hsa-miR-6764-3p, hsa-miR-6764-5p, hsa-miR-6765-3p,
hsa-miR-6766-3p, hsa-miR-6766-5p, hsa-miR-6768-3p, hsa-miR-6768-5p, hsa-miR-6769a-3p, hsa-miR-6769b-3p, hsa-miR-6770-5p, hsa-miR-6771-3p, hsa-miR-6771-5p, hsa-miR-6772-3p, hsa-miR-6773-3p, hsa-miR-6774-5p, hsa-miR-6775-3p, hsa-miR-6775-5p, hsa-miR-6776-3p, hsa-miR-6776-5p, hsa-miR-6777-3p, hsa-miR-6777-5p, hsa-miR-6778-3p, hsa-miR-6778-5p, hsa-miR-6779-3p, hsa-miR-6779-5p, hsa-miR-6780a-3p, hsa-miR-6780a-5p, hsa-miR-6780b-3p,
hsa-miR-6780b-5p, hsa-miR-6781-3p, hsa-miR-6782-3p, hsa-miR-6782-5p, hsa-miR-6783-3p, hsa-miR-6783-5p, hsa-miR-6784-3p, hsa-miR-6785-5p, hsa-miR-6786-3p, hsa-miR-6787-3p, hsa-miR-6787-5p, hsa-miR-6788-5p, hsa-miR-6789-3p, hsa-miR-6790-3p, hsa-miR-6791-3p, hsa-miR-6791-5p, hsa-miR-6792-3p, hsa-miR-6792-5p, hsa-miR-6793-3p, hsa-miR-6794-3p, hsa-miR-6795-3p, hsa-miR-6795-5p, hsa-miR-6796-3p, hsa-miR-6797-3p, hsa-miR-6797-5p,
hsa-miR-6798-5p, hsa-miR-6799-3p, hsa-miR-6799-5p, hsa-miR-6800-3p, hsa-miR-6800-5p, hsa-miR-6801-5p, hsa-miR-6802-5p, hsa-miR-6804-5p, hsa-miR-6805-3p, hsa-miR-6805-5p, hsa-miR-6806-5p, hsa-miR-6807-5p, hsa-miR-6808-3p, hsa-miR-6808-5p, hsa-miR-6809-3p, hsa-miR-6809-5p, hsa-miR-6810-5p, hsa-miR-6811-3p, hsa-miR-6811-5p, hsa-miR-6812-3p, hsa-miR-6812-5p, hsa-miR-6813-3p, hsa-miR-6813-5p, hsa-miR-6814-5p, hsa-miR-6815-3p,
hsa-miR-6815-5p, hsa-miR-6817-3p, hsa-miR-6817-5p, hsa-miR-6818-3p, hsa-miR-6818-5p, hsa-miR-6819-3p, hsa-miR-6819-5p, hsa-miR-6820-3p, hsa-miR-6820-5p, hsa-miR-6821-3p, hsa-miR-6821-5p, hsa-miR-6822-3p, hsa-miR-6822-5p, hsa-miR-6823-3p, hsa-miR-6823-5p, hsa-miR-6824-3p, hsa-miR-6824-5p, hsa-miR-6825-5p, hsa-miR-6826-3p, hsa-miR-6826-5p, hsa-miR-6827-3p, hsa-miR-6827-5p, hsa-miR-6828-3p, hsa-miR-6828-5p, hsa-miR-6829-3p,
hsa-miR-6829-5p, hsa-miR-6830-3p, hsa-miR-6831-3p, hsa-miR-6831-5p, hsa-miR-6832-3p, hsa-miR-6832-5p, hsa-miR-6833-3p, hsa-miR-6833-5p, hsa-miR-6834-5p, hsa-miR-6835-3p, hsa-miR-6836-3p, hsa-miR-6836-5p, hsa-miR-6837-3p, hsa-miR-6837-5p, hsa-miR-6838-3p, hsa-miR-6838-5p, hsa-miR-6839-3p, hsa-miR-6839-5p, hsa-miR-6840-3p, hsa-miR-6842-3p, hsa-miR-6842-5p, hsa-miR-6843-3p, hsa-miR-6844, hsa-miR-6845-3p, hsa-miR-6845-5p,
hsa-miR-6846-3p, hsa-miR-6846-5p, hsa-miR-6847-3p, hsa-miR-6847-5p, hsa-miR-6848-3p, hsa-miR-6848-5p, hsa-miR-6849-3p, hsa-miR-6851-3p, hsa-miR-6851-5p, hsa-miR-6852-5p, hsa-miR-6853-3p, hsa-miR-6853-5p, hsa-miR-6855-5p, hsa-miR-6856-3p, hsa-miR-6856-5p, hsa-miR-6857-3p, hsa-miR-6857-5p, hsa-miR-6858-3p, hsa-miR-6858-5p, hsa-miR-6859-3p, hsa-miR-6859-5p, hsa-miR-6860, hsa-miR-6861-5p, hsa-miR-6862-3p, hsa-miR-6862-5p,
hsa-miR-6864-3p, hsa-miR-6865-3p, hsa-miR-6865-5p, hsa-miR-6866-3p, hsa-miR-6866-5p, hsa-miR-6867-3p, hsa-miR-6867-5p, hsa-miR-6868-3p, hsa-miR-6868-5p, hsa-miR-6869-5p, hsa-miR-6870-5p, hsa-miR-6871-3p, hsa-miR-6871-5p, hsa-miR-6872-3p, hsa-miR-6873-3p, hsa-miR-6873-5p, hsa-miR-6875-3p, hsa-miR-6875-5p, hsa-miR-6876-5p, hsa-miR-6877-3p, hsa-miR-6878-3p, hsa-miR-6878-5p, hsa-miR-6879-3p, hsa-miR-6879-5p, hsa-miR-6880-5p,
hsa-miR-6881-3p, hsa-miR-6881-5p, hsa-miR-6882-3p, hsa-miR-6883-3p, hsa-miR-6883-5p, hsa-miR-6884-5p, hsa-miR-6885-3p, hsa-miR-6885-5p, hsa-miR-6886-3p, hsa-miR-6886-5p, hsa-miR-6887-3p, hsa-miR-6887-5p, hsa-miR-6888-3p, hsa-miR-6888-5p, hsa-miR-6889-5p, hsa-miR-6890-3p, hsa-miR-6890-5p, hsa-miR-6891-3p, hsa-miR-6891-5p, hsa-miR-6892-3p, hsa-miR-6893-3p, hsa-miR-6893-5p, hsa-miR-6894-5p, hsa-miR-6895-3p, hsa-miR-7-1-3p,
hsa-miR-7-2-3p, hsa-miR-7-5p, hsa-miR-708-3p, hsa-miR-708-5p, hsa-miR-7106-3p, hsa-miR-7106-5p, hsa-miR-7107-3p, hsa-miR-7107-5p, hsa-miR-7108-3p, hsa-miR-7109-3p, hsa-miR-7109-5p, hsa-miR-7110-3p, hsa-miR-7110-5p, hsa-miR-7111-3p, hsa-miR-7111-5p, hsa-miR-7112-5p, hsa-miR-7113-3p, hsa-miR-7113-5p, hsa-miR-7114-3p, hsa-miR-7114-5p, hsa-miR-7150, hsa-miR-7151-3p, hsa-miR-7151-5p, hsa-miR-7152-3p, hsa-miR-7152-5p,
hsa-miR-7153-3p, hsa-miR-7153-5p, hsa-miR-7154-3p, hsa-miR-7154-5p, hsa-miR-7155-3p, hsa-miR-7156-3p, hsa-miR-7156-5p, hsa-miR-7157-3p, hsa-miR-7157-5p, hsa-miR-7158-3p, hsa-miR-7158-5p, hsa-miR-7159-3p, hsa-miR-7159-5p, hsa-miR-7160-5p, hsa-miR-7161-3p, hsa-miR-7161-5p, hsa-miR-7162-3p, hsa-miR-7162-5p, hsa-miR-744-3p, hsa-miR-744-5p, hsa-miR-7515, hsa-miR-758-3p, hsa-miR-759, hsa-miR-760, hsa-miR-761,
hsa-miR-762, hsa-miR-764, hsa-miR-765, hsa-miR-766-3p, hsa-miR-766-5p, hsa-miR-767-3p, hsa-miR-767-5p, hsa-miR-769-3p, hsa-miR-769-5p, hsa-miR-770-5p, hsa-miR-7702, hsa-miR-7703, hsa-miR-7704, hsa-miR-7843-3p, hsa-miR-7843-5p, hsa-miR-7844-5p, hsa-miR-7845-5p, hsa-miR-7846-3p, hsa-miR-7847-3p, hsa-miR-7848-3p, hsa-miR-7849-3p, hsa-miR-7851-3p, hsa-miR-7853-5p, hsa-miR-7854-3p, hsa-miR-7856-5p,
hsa-miR-7973, hsa-miR-7974, hsa-miR-7975, hsa-miR-7976, hsa-miR-7977, hsa-miR-802, hsa-miR-8052, hsa-miR-8053, hsa-miR-8054, hsa-miR-8055, hsa-miR-8057, hsa-miR-8060, hsa-miR-8061, hsa-miR-8062, hsa-miR-8063, hsa-miR-8064, hsa-miR-8065, hsa-miR-8066, hsa-miR-8067, hsa-miR-8068, hsa-miR-8069, hsa-miR-8071, hsa-miR-8072, hsa-miR-8075, hsa-miR-8076,
hsa-miR-8077, hsa-miR-8079, hsa-miR-8080, hsa-miR-8081, hsa-miR-8082, hsa-miR-8083, hsa-miR-8084, hsa-miR-8085, hsa-miR-8086, hsa-miR-8087, hsa-miR-8089, hsa-miR-8485, hsa-miR-873-3p, hsa-miR-873-5p, hsa-miR-875-3p, hsa-miR-876-3p, hsa-miR-877-3p, hsa-miR-877-5p, hsa-miR-885-3p, hsa-miR-885-5p, hsa-miR-887-5p, hsa-miR-888-3p, hsa-miR-888-5p, hsa-miR-889-3p, hsa-miR-889-5p,
hsa-miR-890, hsa-miR-891a-3p, hsa-miR-891b, hsa-miR-892a, hsa-miR-892b, hsa-miR-892c-3p, hsa-miR-892c-5p, hsa-miR-9-3p, hsa-miR-9-5p, hsa-miR-920, hsa-miR-922, hsa-miR-924, hsa-miR-92a-1-5p, hsa-miR-92a-2-5p, hsa-miR-92a-3p, hsa-miR-92b-3p, hsa-miR-92b-5p, hsa-miR-93-3p, hsa-miR-93-5p, hsa-miR-933, hsa-miR-935, hsa-miR-936, hsa-miR-937-5p, hsa-miR-938, hsa-miR-939-3p,
hsa-miR-939-5p, hsa-miR-940, hsa-miR-942-3p, hsa-miR-942-5p, hsa-miR-943, hsa-miR-944, hsa-miR-95-5p, hsa-miR-9500, hsa-miR-96-3p, hsa-miR-96-5p, hsa-miR-98-3p, hsa-miR-98-5p, hsa-miR-99a-3p, hsa-miR-99a-5p, hsa-miR-99b-3p, hsa-miR-99b-5p
